Organism: Homo sapiens
Source: miEAA, miRPathDB GO Biological process mature

microRNAs (2):
hsa-miR-32-5p hsa-miR-92b-3p

microRNA set: regulation of toll-like receptor 4 signaling pathway
